Gene set: Olefinic Compound Biosynthetic Process (GO:0120255)
Species: Homo sapiens
Database: Enrichr library GO Biological Process 2026
Set type: genes annotated to a Gene Ontology biological process
Resource: http://www.geneontology.org/

Genes (12):
AKR1C3, CACNA1H, CYP11B1, CYP11B2, CYP17A1, CYP21A2, FSHB, HSD17B1, HSD3B1, LHB, SCP2, SRD5A2
